# JAK3 (Janus kinase 3)

Organism: Homo sapiens
Source: KEA3, STRING.bind library
Content: physical partners from STRING

Interacting proteins (163):
IL21, SOCS1, IL2RB, YWHAZ, IL2, CBLC, PIK3CA, ERBB3, TRAF3, CD4, WASL, SHC2, GRB2, IL31RA, FES, STAT1, LNX1, GAB2, MAPK1, YWHAQ, YWHAH, STAT6, DLG5, STAT4, IL9,
YWHAG, STAT5B, PIK3R2, ERBB4, CBL, A1BG-AS1, KIT, PTPN2, ARPC1A, LRIT3, CRLF2, SOS1, BIRC6, IL2RG, TRAP1, SH2B1, RAF1, IL21R, IL9R, PTPRQ, CASK, IFNAR1, SHC1, GRID2IP, HSP90AB1,
SH2B2, IL7R, MAP2K5, IL6R, CNTF, VAV2, CD40LG, SGK3, FN1, PTPN1, HSP90AA1, IL22RA1, IL2RA, IL15, INPPL1, LRPPRC, FYN, CBLB, IL13RA2, IL6ST, CSF2RA, TYK2, GRAP, IRS1, EGFR,
MPL, IL7, CD40, PDGFRB, STAT3, PLCG2, MAP2K2, EPOR, IL20RA, PRLR, IL10RA, IL4, BRAF, IRS2, PATJ, IL23R, DOK2, IFNGR1, IGDCC3, IL31, MAPK3, CSF3R, VAV1, IL12RB1, JAK2,
SH2B3, MAP2K1, IL10RB, IL6, IFNLR1, PTK2B, CTNNB1, STAM, YWHAE, PIK3R3, STAM2, GHR, CNTFR, IL20RB, GRAP2, VAV3, CRK, ARAF, WAS, PIK3R1, IL15RA, IL5RA, SOS2, LEPR, LIFR,
FCER1G, IL4R, ITGA2B, LCK, PTPN6, LRIT1, MAGI3, IL13RA1, GAB4, SHC3, IL22RA2, SHC4, IL20, IL11RA, IL27RA, PIK3CB, STAT2, ERBB2, PLCG1, PDZD2, SOCS3, SYK, IFNAR2, CSF2RB, YWHAB,
INPP5D, IFNGR2, JAK1, CRKL, PDGFRA, IL3RA, STAT5A, PIK3CD, PTPN11, GRAPL, OSMR, IL12RB2, SOCS5
